Disease: proliferative diabetic retinopathy
Species: Danio rerio
Database: Alliance of Genome Resources disease annotations
Description: This advanced, severe stage of diabetic retinopathy mainly occurs when many of the blood vessels in the retina close, preventing sufficient blood flow. In an attempt to supply blood to the area where the original vessels closed, the retina responds by growing new blood vessels, which is called neovascularization.
Identifier: DOID:13207
Synonyms: High risk PDR; High risk proliferative diabetic retinopathy; High risk proliferative retinopathy; PDR
Parent terms: is a diabetic retinopathy
Evidence codes: IEA electronic annotation

Associated genes (34):
- bcor (BCL6 corepressor): implicated via orthology, IEA based on BCOR (Hsa)
- calua (calumenin a): marker via orthology, IEA based on CALU (Hsa)
- serpinf1 (serpin peptidase inhibitor, clade F (alpha-2 antiplasmin, pigment epithelium derived factor), member 1): implicated via orthology, IEA based on SERPINF1 (Hsa)
- calub (calumenin b): marker via orthology, IEA based on CALU (Hsa)
- rbp4 (retinol binding protein 4, plasma): marker via orthology, IEA based on RBP4 (Hsa)
- ccl38.1 (chemokine (C-C motif) ligand 38, duplicate 1): marker via orthology, IEA based on CCL2 (Hsa) | implicated via orthology, IEA based on CCL2 (Hsa)
- enpp2 (ectonucleotide pyrophosphatase/phosphodiesterase 2): marker via orthology, IEA based on ENPP2 (Hsa)
- cald1b (caldesmon 1b): marker via orthology, IEA based on CALD1 (Hsa)
- timm44 (translocase of inner mitochondrial membrane 44 homolog (yeast)): marker via orthology, IEA based on TIMM44 (Hsa)
- il6r (interleukin 6 receptor): marker via orthology, IEA based on IL6R (Hsa)
- enpp2l (ectonucleotide pyrophosphatase/phosphodiesterase 2-like): marker via orthology, IEA based on ENPP2 (Hsa)
- srsf6b (serine and arginine rich splicing factor 6b): implicated via orthology, IEA based on SRSF6 (Hsa)
- cat (catalase): marker via orthology, IEA based on CAT (Hsa)
- pparg (peroxisome proliferator-activated receptor gamma): implicated via orthology, IEA based on PPARG (Hsa)
- col6a3 (collagen, type VI, alpha 3): marker via orthology, IEA based on COL6A3 (Hsa)
- cald1a (caldesmon 1a): marker via orthology, IEA based on CALD1 (Hsa)
- serpine1 (serpin peptidase inhibitor, clade E (nexin, plasminogen activator inhibitor type 1), member 1): marker via orthology, IEA based on SERPINE1 (Hsa) | implicated via orthology, IEA based on SERPINE1 (Hsa)
- map3k8 (mitogen-activated protein kinase kinase kinase 8): marker via orthology, IEA based on MAP3K8 (Hsa)
- adipoqa (adiponectin, C1Q and collagen domain containing, a): marker via orthology, IEA based on ADIPOQ (Hsa)
- pdgfbb (platelet derived growth factor subunit Bb): marker via orthology, IEA based on PDGFB (Hsa)
- srsf6a (serine and arginine rich splicing factor 6a): implicated via orthology, IEA based on SRSF6 (Hsa)
- ccn1 (cellular communication network factor 1): marker via orthology, IEA based on CCN1 (Hsa)
- flt1 (fms related receptor tyrosine kinase 1): marker via orthology, IEA based on FLT1 (Hsa)
- slit2 (slit homolog 2 (Drosophila)): marker via orthology, IEA based on SLIT2 (Hsa)
- coro1cb (coronin 1Cb): marker via orthology, IEA based on CORO1C (Hsa)
- col5a2a (collagen, type V, alpha 2a): marker via orthology, IEA based on COL5A2 (Hsa)
- ccl38.6 (chemokine (C-C motif) ligand 38, duplicate 6): implicated via orthology, IEA based on CCL2 (Hsa) | marker via orthology, IEA based on CCL2 (Hsa)
- vegfaa (vascular endothelial growth factor Aa): implicated via orthology, IEA based on Vegfa (Rno)
- vegfab (vascular endothelial growth factor Ab): implicated via orthology, IEA based on Vegfa (Rno)
- col5a2b (collagen, type V, alpha 2b): marker via orthology, IEA based on COL5A2 (Hsa)
- pdgfba (platelet derived growth factor subunit Ba): marker via orthology, IEA based on PDGFB (Hsa)
- adipoqb (adiponectin, C1Q and collagen domain containing, b): marker via orthology, IEA based on ADIPOQ (Hsa)
- coro1ca (coronin 1Ca): marker via orthology, IEA based on CORO1C (Hsa)
- ptpn1 (protein tyrosine phosphatase non-receptor type 1): marker via orthology, IEA based on PTPN1 (Hsa)
